Gene set: LPP-AS2
Species: Homo sapiens
Database: Enrichr library lncHUB lncRNA Co-Expression
Set type: genes whose expression correlates most with the named gene across public RNA-seq samples
Resource: https://amp.pharm.mssm.edu/lnchub/

Genes (100):
TIGD6 DUSP28 ABCF3 TMEM218 KLLN MFN1 STEAP2 PRKD1 RERE HOXD3 ATPAF1 ABHD1 WDR88 ASTE1 ZNF503 SMIM7 DOK5 TREX1 LRCH3 KDM4D NCBP2AS2 RPL39L FMC1 UBE2D4 ARIH2OS
TMEM179B CCDC89 LYSET ZMYND12 PEX39 BCL6 DHFR2 LPAR3 RNF5 UBE2E2 DNAJC30 RDH11 F8A2 C2orf42 CPNE4 SNAPIN ALG3 TIMMDC1 C8orf82 ERI3 XXYLT1 PIGV CHST14 KLK3 SPON1
WDR5B SOX12 MAP3K13 ATP6V1E2 COQ6 MOSPD3 ANAPC13 AGBL5 MESP1 TCTA THAP8 HOXC4 ZNF747 MAGEF1 PARS2 BCAM MRPL33 PIGX CCDC142 STON1 RWDD2B C11orf71 SLC45A3 ANKRD13C-DT ZNF639
NPR1 UFSP1 IFT70A ERICH6 DNAJC19 NDUFB5 SLC30A4 C2orf68 CYREN ZNF599 WT1 ELAC1 RNF150 OGG1 DVL3 HOXD4 LEKR1 IRF2BPL VPS37D NECAB3 ZNF362 EEFSEC IFT70B RWDD2A TADA3
